Organism: Homo sapiens
Source: miEAA, GO Annotations indirect mature

microRNAs (56):
hsa-miR-6867-5p, hsa-miR-3123, hsa-miR-4306, hsa-miR-6513-3p, hsa-miR-185-5p, hsa-miR-26a-5p, hsa-miR-122-5p, hsa-miR-5571-3p, hsa-miR-518e-5p, hsa-miR-3614-3p, hsa-miR-8062, hsa-miR-5582-5p, hsa-miR-518d-5p, hsa-miR-6727-3p, hsa-miR-130b-3p, hsa-miR-519a-5p, hsa-miR-1297, hsa-miR-526a-5p, hsa-miR-1260b, hsa-miR-4279, hsa-miR-6747-3p, hsa-miR-1237-3p, hsa-miR-574-5p, hsa-miR-4295, hsa-miR-98-5p,
hsa-miR-519b-5p, hsa-miR-6869-5p, hsa-miR-523-5p, hsa-miR-520g-5p, hsa-miR-4465, hsa-miR-548an, hsa-miR-3925-5p, hsa-miR-500b-3p, hsa-miR-301b-3p, hsa-miR-518f-5p, hsa-miR-1976, hsa-miR-1260a, hsa-miR-652-3p, hsa-miR-301a-3p, hsa-miR-3650, hsa-miR-130a-3p, hsa-miR-3666, hsa-miR-4301, hsa-miR-124-3p, hsa-miR-3156-3p, hsa-miR-4682, hsa-miR-4722-3p, hsa-miR-183-5p, hsa-miR-522-5p, hsa-miR-3177-5p,
hsa-miR-26b-5p, hsa-miR-188-3p, hsa-miR-519c-5p, hsa-miR-454-3p, hsa-miR-520c-5p, hsa-miR-21-5p

microRNA set: silver ion transmembrane transport (GO:1902601)
